WBSCR16
Homo sapiens, Enrichr library huMAP

Set type: proteins that physically interact with the named protein or belong to its complex
Resource: http://proteincomplexes.org/

Genes (11):
TRUB2, MRPL19, MRPL47, MRPL28, MRPL13, PTCD1, MTERF3, MRPL32, MRPL58, MRPL4, MRPL50
